cellular response to vascular endothelial growth factor stimulus
Sus scrofa, Gene Ontology annotations

Any process that results in a change in state or activity of a cell (in terms of movement, secretion, enzyme production, gene expression, etc.) as a result of a vascular endothelial growth factor stimulus.

Identifier: GO:0035924
Synonyms: cellular response to vascular endothelial growth factor; cellular response to VEGF
Parent terms: is a cellular response to growth factor stimulus
Child terms with annotated genes: vascular endothelial growth factor signaling pathway (18)
Aspect: biological process
Evidence codes: IBA biological aspect of ancestor; IEA electronic annotation

Genes annotated directly (1):
- MAPKAPK2 (MAPK activated protein kinase 2): involved in, IBA; IEA

Genes annotated directly: involved in, IEA (18):
NRP1, DLL4, ERN1, MAPK14, HSPB1, SEMA6A, VEGFA, SPRY2, GAB1, SPHK1, PRKD2, NOTCH1, ANXA1, GAS1, FLT1, DAB2IP, KDR, MAP2K3

Further genes annotated to more specific terms (13):
VEGFC, FOXC1, NRP2, NUS1, MYO1C, RELA, VEGFD, PDGFRA, VEGFB, FLT4, PIK3CD, PGF, PDGFRB
